Organism: Homo sapiens
Source: Enrichr library PhenGenI Association 2021
Set type: genes mapped to variants associated with a trait
Resource: https://www.ncbi.nlm.nih.gov/gap/phegeni

Genes (12):
- FREM2 (FRAS1 related extracellular matrix 2)
- CRACR2A (calcium release activated channel regulator 2A)
- AGBL1 (AGBL carboxypeptidase 1)
- HSPE1P1 (heat shock protein family E (Hsp10) member 1 pseudogene 1)
- CD53 (CD53 molecule)
- POU3F2 (POU class 3 homeobox 2)
- FLJ20712 (uncharacterized FLJ20712)
- RNA5SP229 (RNA, 5S ribosomal pseudogene 229)
- MCPH1 (microcephalin 1)
- MAFB (MAF bZIP transcription factor B)
- TTC7B (tetratricopeptide repeat domain 7B)
- EIF4EBP2P3 (eukaryotic translation initiation factor 4E binding protein 2 pseudogene 3)

Set: Viruses
